# beta,beta-carotene-9',10'-cleaving oxygenase activity

Organism: Xenopus tropicalis
Source: Gene Ontology annotations
Aspect: molecular function
Evidence codes: IEA electronic annotation

Catalysis of the reaction: beta-carotene + O2 = 10'-apo-beta-carotenal + beta-ionone.

Genes annotated directly (1):
- bco2 (beta-carotene oxygenase 2): enables, IEA

Identifier: GO:0102076
Parent terms: is a oxidoreductase activity, acting on single donors with incorporation of molecular oxygen, incorporation of two atoms of oxygen
